CATECHIN
Homo sapiens, Harmonizome dataset DGIdb Drug Targets 2026

Link: https://dgidb.org/results?searchType=drug&searchTerms=CATECHIN
Set type: drug
Association: protein-drug associations by data aggregation and curation
Measurement: association by data aggregation

Genes (13):
- F2 (coagulation factor II, thrombin)
- POLH (DNA polymerase eta)
- ALOX15 (arachidonate 15-lipoxygenase)
- POLB (DNA polymerase beta)
- APEX1 (apurinic/apyrimidinic endodeoxyribonuclease 1)
- RECQL (RecQ like helicase)
- FEN1 (flap structure-specific endonuclease 1)
- POLK (DNA polymerase kappa)
- KDM4E (lysine demethylase 4E)
- ALDH1A1 (aldehyde dehydrogenase 1 family member A1)
- MAPT (microtubule associated protein tau)
- VDR (vitamin D receptor)
- EHMT2 (euchromatic histone lysine methyltransferase 2)
